Organism: Caenorhabditis elegans
Source: WormBase anatomy annotations

Genes expressed here (3):
- vab-10 (Calponin-homology (CH) domain-containing protein;GAR domain-containing protein;Microtubule-actin cross-linking factor 1;Nesprin-1;Spectrin beta chain): WBPaper00005913
- dgk-3 (putative diacylglycerol kinase 3): WBPaper00002318
- abf-1 (Antibacterial factor-related peptide 1): WBPaper00029438

Structure: pharyngeal lumen
the space in the center of pharynx which allows the passage of food.
Identifier: WBbt:0005790
Parent terms: is a extracellular component; part of pharynx
